Organism: Saccharomyces cerevisiae S288C
Source: Alliance of Genome Resources disease annotations
Evidence codes: IEA electronic annotation

Associated genes (1):
- CCH1 (calcium channel protein CCH1): implicated via orthology, IEA based on SCN4A (Hsa)

Disease: congenital myopathy 22B
A congenital myopathy that is characterized by in utero onset of severe muscle weakness manifest as fetal akinesia and that has material basis in homozygous or compound heterozygous mutation in the SCN4A gene on chromosome 17q23.
Identifier: DOID:0081355
Synonyms: CMYO22B; CMYP22B; congenital myopathy 22B, severe fetal
Parent terms: is a autosomal recessive disease; is a congenital myopathy
